GO term: calcitonin receptor activity
Species: Xenopus laevis
Database: Gene Ontology annotations
Description: Combining with calcitonin and transmitting the signal across the membrane by activating an associated G-protein; promotes the exchange of GDP for GTP on the alpha subunit of a heterotrimeric G-protein complex.
Identifier: GO:0004948
Parent terms: is a calcitonin family receptor activity
Aspect: molecular function
Evidence codes: IEA electronic annotation

Genes annotated directly (3):
- calcr.S (calcitonin receptor S homeolog): enables, IEA
- calcrl.L (calcitonin receptor like receptor L homeolog): enables, IEA
- calcr.L (calcitonin receptor L homeolog): enables, IEA
